Organism: Caenorhabditis elegans
Source: Alliance of Genome Resources curated wild-type expression

Genes expressed here (57):
- zfh-2 (Zinc Finger and Homeobox;Zinc finger homeobox protein 4;Zinc finger protein): (L4 larva Ce, expression assay) PMID:32814896
- ceh-38 (Homeobox protein ceh-38;One cut domain family member): (L4 larva Ce, in situ reporter) PMID:32814896
- ser-6 (G-protein coupled receptors family 1 profile domain-containing protein): (Nematoda Life Stage, in situ reporter) PMID:24446241; (Nematoda Life Stage, in situ reporter) PMID:30988167
- lim-4 (LIM/homeobox protein lim-4): (L4 larva Ce, in situ reporter) PMID:32814896; (Nematoda Life Stage, in situ reporter) PMID:10421632
- unc-47 (Vesicular GABA transporter): (Nematoda Life Stage, in situ reporter) PMID:27740909
- ceh-100 (Homeobox domain-containing protein): (L4 larva Ce, expression assay) PMID:32814896
- ser-2 (G-protein coupled receptors family 1 profile domain-containing protein;Tyramine receptor Ser-2): (Nematoda Life Stage, in situ reporter) PMID:33378642; (Nematoda Life Stage, in situ reporter) PMID:14568548
- unc-17 (Vesicular acetylcholine transporter unc-17): (Nematoda Life Stage, in situ reporter) PMID:26705699
- ceh-82 (Homeobox domain-containing protein): (L4 larva Ce, in situ reporter) PMID:32814896
- ceh-58 (Homeobox domain-containing protein): (L4 larva Ce, expression assay) PMID:32814896
- ceh-89 (Homeodomain-only protein): (L4 larva Ce, expression assay) PMID:32814896
- unc-9 (Innexin;Innexin unc-9): (Nematoda Life Stage, in situ reporter) PMID:19621339
- grk-2 (G protein-coupled receptor kinase 2): (Nematoda Life Stage, in situ reporter) PMID:28968387
- dop-2 (Dopamine receptor 2): (Nematoda Life Stage, in situ reporter) PMID:14568548; (Nematoda Life Stage, in situ reporter) PMID:19609300; 1 more
- ser-3 (G-protein coupled receptors family 1 profile domain-containing protein): (Nematoda Life Stage, in situ reporter) PMID:17021164; (Nematoda Life Stage, in situ reporter) PMID:30988167
- lgc-37 (Ligand-Gated ion Channel): (Nematoda Life Stage, in situ reporter) PMID:27740909
- lgc-56 (Ligand-Gated ion Channel;Ligand-gated ion channel 50): (Nematoda Life Stage, in situ reporter) PMID:33378642
- ceh-48 (One cut domain family member): (L4 larva Ce, in situ reporter) PMID:32814896
- ceh-41 (Homeobox domain-containing protein): (L4 larva Ce, in situ reporter) PMID:32814896
- ceh-17 (Homeobox protein ceh-17): (L4 larva Ce, in situ reporter) PMID:32814896; (Nematoda Life Stage, immunohistochemistry) PMID:10887091
- rig-6 (Contactin rig-6): (Nematoda Life Stage, in situ reporter) PMID:19341471
- unc-93 (Putative potassium channel regulatory protein unc-93): (Nematoda Life Stage, in situ reporter) PMID:14534247
- ocr-2 (Ion transport domain-containing protein): (Nematoda Life Stage, in situ reporter) PMID:33378642
- gab-1 (Gamma-aminobutyric acid receptor subunit beta): (Nematoda Life Stage, in situ reporter) PMID:27740909
- sro-1 (G-protein coupled receptors family 1 profile domain-containing protein): (Nematoda Life Stage, in situ reporter) PMID:7585938; (Nematoda Life Stage, in situ reporter) PMID:33378642
- ceh-74 (Homeobox domain-containing protein): (L4 larva Ce, in situ reporter) PMID:32814896
- cho-1 (High-affinity choline transporter 1): (Nematoda Life Stage, in situ reporter) PMID:26705699; (Nematoda Life Stage, in situ reporter) PMID:33378642
- unc-7 (Innexin;Innexin unc-7): (Nematoda Life Stage, in situ reporter) PMID:19621339
- ceh-21 (Homeobox protein ceh-21): (L4 larva Ce, in situ reporter) PMID:32814896
- ceh-30 (Homeobox protein ceh-30): (L4 larva Ce, in situ reporter) PMID:32814896
- cog-1 (Homeobox domain-containing protein): (Nematoda Life Stage, in situ reporter) PMID:12482710
- ceh-39 (Homeobox protein ceh-39): (L4 larva Ce, in situ reporter) PMID:32814896
- ceh-44 (Homeobox protein cut-like ceh-44): (L4 larva Ce, expression assay) PMID:32814896
- octr-1 (G-protein coupled receptors family 1 profile domain-containing protein): (Nematoda Life Stage, in situ reporter) PMID:30988167
- dop-3 (Dopamine receptor 3): (Nematoda Life Stage, in situ reporter) PMID:19609300
- glr-4 (GLutamate Receptor family (AMPA)): (Nematoda Life Stage, in situ reporter) PMID:33378642
- acr-15 (Acetylcholine receptor subunit alpha-type acr-15): (Nematoda Life Stage, in situ reporter) PMID:17081982
- sup-9 (Two pore potassium channel protein sup-9): (Nematoda Life Stage, in situ reporter) PMID:14534247
- knl-1 (Outer kinetochore KNL1 complex subunit knl-1): (Nematoda Life Stage, expression assay) PMID:38656792
- pdf-1 (Pigment dispersing factor homolog pdf-1): (Nematoda Life Stage, in situ reporter) PMID:33378642
- zag-1 (Zinc finger E-box-binding homeobox protein zag-1): (L4 larva Ce, in situ reporter) PMID:32814896; (Nematoda Life Stage, in situ reporter) PMID:30291162
- lin-41 (Protein lin-41): (Nematoda Life Stage, expression assay) PMID:35622497
- goa-1 (Guanine nucleotide-binding protein G(o) subunit alpha): (Nematoda Life Stage, in situ reporter) PMID:7886454
- syg-1 (Ig-like domain-containing protein;Synaptogenesis protein syg-1): (Nematoda Life Stage, in situ reporter) PMID:19341471
- vab-8 (Kinesin-like protein vab-8): (Nematoda Life Stage, immunohistochemistry) PMID:9581759
- gnrr-6 (G-protein coupled receptors family 1 profile domain-containing protein): (Nematoda Life Stage, in situ reporter) PMID:32555288
- unc-103 (Cyclic nucleotide-binding domain-containing protein;Potassium voltage-gated channel unc-103): (Nematoda Life Stage, in situ reporter) PMID:12684455
- ceh-88 (Homeobox domain-containing protein): (L4 larva Ce, in situ reporter) PMID:32814896
- sax-3 (Protein sax-3): (Nematoda Life Stage, in situ reporter) PMID:33378642; (Nematoda Life Stage, in situ reporter) PMID:9458046
- lgc-58 (Ligand-Gated ion Channel): (Nematoda Life Stage, in situ reporter)
- ceh-24 (Homeobox protein ceh-24): (1.5-fold embryo Ce, in situ reporter) PMID:28846083; (adult Ce, in situ reporter) PMID:28846083; 9 more
- ceh-18 (Homeobox protein ceh-18;POU domain protein): (L4 larva Ce, in situ reporter) PMID:32814896
- hlh-16 (BHLH domain-containing protein): (Nematoda Life Stage, in situ reporter) PMID:21737278
- ndc-80 (Kinetochore protein ndc-80): (Nematoda Life Stage, expression assay) PMID:38656792
- ace-4 (Carboxylic ester hydrolase): (Nematoda Life Stage, in situ reporter) PMID:26705699
- ace-3 (Carboxylic ester hydrolase): (Nematoda Life Stage, in situ reporter) PMID:26705699
- unc-42 (Homeobox protein unc-42): (Nematoda Life Stage, expression assay) PMID:34165428

Structure: SIADL
Receives a few synapses in the ring, has a posteriorly directed process that runs sublaterally
Identifier: WBbt:0004989
Parent terms: is a SIA; is a head neuron; is a embryonic cell; part of ventral ganglion (ant)
